# regulation of intracellular protein transport

Organism: Candida dubliniensis CD36
Source: Gene Ontology annotations
Aspect: biological process
Evidence codes: IEA electronic annotation

Any process that modulates the frequency, rate or extent of the directed movement of proteins within cells.

Genes annotated directly (1):
- CDC42 (Rho family GTPase): acts upstream of or within, IEA

Further genes annotated to more specific terms (9):
- CDC28 (cyclin-dependent serine/threonine-protein kinase)
- TPK2 (cAMP-dependent protein kinase catalytic subunit)
- CD36_05760 (serine/threonine protein kinase)
- CDC5 (polo kinase)
- RAS1 (Ras family GTPase)
- BCY1 (cAMP-dependent protein kinase regulatory subunit)
- CD36_72430 (Ran guanyl-nucleotide exchange factor)
- HOG1 (mitogen-activated protein kinase)
- RNA1 (GTPase-activating protein)

Identifier: GO:0033157
Parent terms: is a regulation of intracellular transport; is a regulation of protein transport
Regulates: regulates intracellular protein transport
Child terms with annotated genes: regulation of protein import into nucleus (3); regulation of protein export from nucleus (6); positive regulation of intracellular protein transport (9)
